myoblast differentiation (GO:0045445)
Danio rerio, FishEnrichr library GO Biological Process GeneRIF Predicted zscore

Set type: genes predicted for the term from their co-expression with genes already linked to it

Genes (88):
- foxi1 (forkhead box i1)
- gbx2 (gastrulation brain homeobox 2)
- ssrp1a (structure specific recognition protein 1a)
- foxd3 (forkhead box D3)
- sae1 (SUMO1 activating enzyme subunit 1)
- pcna (proliferating cell nuclear antigen)
- pes1 (pescadillo ribosomal biogenesis factor 1)
- id1 (inhibitor of DNA binding 1, HLH protein)
- gpc4 (glypican 4)
- tfap2a (transcription factor AP-2 alpha)
- alcama (activated leukocyte cell adhesion molecule a)
- hdac1 (histone deacetylase 1)
- ccnd1 (cyclin D1)
- alcamb (activated leukocyte cell adhesion molecule b)
- actn2b (actinin, alpha 2b)
- sox21a (SRY-box transcription factor 21a)
- dld (deltaD)
- smarca4a (SWI/SNF related BAF chromatin remodeling complex subunit ATPase 4a)
- cdh2 (cadherin 2, type 1, N-cadherin (neuronal))
- dhfr (dihydrofolate reductase)
- etv4 (ETS variant transcription factor 4)
- hspb7 (heat shock protein family B (small) member 7)
- efnb2b (ephrin B2b)
- sox11a (SRY-box transcription factor 11a)
- ryk (receptor like tyrosine kinase)
- jam3b (junctional adhesion molecule 3b)
- myod1 (myogenic differentiation 1)
- cyp2aa9 (cytochrome P450, family 2, subfamily AA, polypeptide 9)
- ruvbl2 (RuvB-like AAA ATPase 2)
- apela (apelin receptor early endogenous ligand)
- popdc1 (popeye domain cAMP effector 1)
- neurog1 (neurogenin 1)
- snai1a (snail family zinc finger 1a)
- tnnt2a (troponin T type 2a (cardiac))
- plin6 (perilipin 6)
- nkx2.4b (NK2 homeobox 4b)
- ldb3a (LIM domain binding 3a)
- sox3 (SRY-box transcription factor 3)
- her8a (hairy-related 8a)
- myf5 (myogenic factor 5)
- cdkn1ca (cyclin dependent kinase inhibitor 1Ca)
- nop10 (NOP10 ribonucleoprotein homolog (yeast))
- six3b (SIX homeobox 3b)
- olig4 (oligodendrocyte transcription factor 4)
- gnrh3 (gonadotropin-releasing hormone 3)
- lamb1a (laminin subunit beta 1a)
- kri1 (KRI1 homolog)
- gata5 (GATA binding protein 5)
- asic4a (acid sensing ion channel subunit family member 4a)
- meox1 (mesenchyme homeobox 1)
- tbx20 (T-box transcription factor 20)
- dvl2 (dishevelled segment polarity protein 2)
- ewsr1a (EWS RNA binding protein 1a)
- popdc2 (popeye domain cAMP effector 2)
- opn5 (opsin 5)
- elavl1a (ELAV like RNA binding protein 1a)
- smo (smoothened, frizzled class receptor)
- rax (retina and anterior neural fold homeobox)
- nppa (natriuretic peptide A)
- metap2b (methionyl aminopeptidase 2b)
- sox19a (SRY-box transcription factor 19a)
- hes6 (hes family bHLH transcription factor 6)
- lrrc39 (leucine rich repeat containing 39)
- fzd7a (frizzled class receptor 7a)
- dpy30 (dpy-30 histone methyltransferase complex regulatory subunit)
- paics (phosphoribosylaminoimidazole carboxylase, phosphoribosylaminoimidazole succinocarboxamide synthetase)
- gata6 (GATA binding protein 6)
- gli2b (GLI family zinc finger 2b)
- ephb4a (eph receptor B4a)
- rnf207b (ring finger protein 207b)
- pbx4 (pre-B-cell leukemia transcription factor 4)
- ror2 (receptor tyrosine kinase-like orphan receptor 2)
- fgf3 (fibroblast growth factor 3)
- nog1 (noggin 1)
- igf2bp1 (insulin like growth factor 2 mRNA binding protein 1)
- snu13b (SNU13 homolog, small nuclear ribonucleoprotein b (U4/U6.U5))
- hoxb1a (homeobox B1a)
- isl2a (ISL LIM homeobox 2a)
- selenoh (selenoprotein H)
- gar1 (GAR1 ribonucleoprotein)
- cdx4 (caudal type homeobox 4)
- kcnh6a (potassium voltage-gated channel subfamily H member 6a)
- hes3 (hes family bHLH transcription factor 3)
- dkc1 (dyskerin pseudouridine synthase 1)
- otpa (orthopedia homeobox a)
- fbl (fibrillarin rRNA 2'-O-methyltransferase)
- hcfc1a (host cell factor C1a)
- tpm4a (tropomyosin 4a)
